# presynaptic endosome

Organism: Gallus gallus
Source: Gene Ontology annotations
Aspect: cellular component
Evidence codes: IBA biological aspect of ancestor; IEA electronic annotation

An endosome present in the presynapse that fuses with endocytic vesicles arising in the presynaptic endocytic zone. This organelle is believed to be involved in regeneration of synaptic vesicles.

Genes annotated directly (3):
- AP3D1 (adaptor related protein complex 3 delta 1 subunit): is active in, IBA; IEA
- SNX4 (sorting nexin 4): is active in, IEA
- VAC14 (Vac14, PIKFYVE complex component): is active in, IEA

Further genes annotated to more specific terms (1):
VAMP4

Identifier: GO:0098830
Parent terms: is a endosome; part of presynapse
Child terms with annotated genes: presynaptic endosome membrane (1)
